Large Intestine-intestinal Enteroendocrine Cell
Homo sapiens, Enrichr library Tabula Sapiens

Set type: marker genes of a cell type
Resource: https://tabula-sapiens-portal.ds.czbiohub.org/

Genes (100):
- RPL41 (ribosomal protein L41)
- FTH1 (ferritin heavy chain 1)
- RPL36 (ribosomal protein L36)
- MT-ND5 (mitochondrially encoded NADH dehydrogenase 5)
- JUND (JunD proto-oncogene, AP-1 transcription factor subunit)
- INSL5 (insulin like 5)
- EGR1 (early growth response 1)
- RPL19 (ribosomal protein L19)
- RPS3A (ribosomal protein S3A)
- CHGA (chromogranin A)
- ACTG1 (actin gamma 1)
- RPL18 (ribosomal protein L18)
- LCN15 (lipocalin 15)
- BTG2 (BTG anti-proliferation factor 2)
- GNAS (GNAS complex locus)
- RPL3 (ribosomal protein L3)
- RPL8 (ribosomal protein L8)
- H3-3B (H3.3 histone B)
- S100A6 (S100 calcium binding protein A6)
- MT-ATP6 (mitochondrially encoded ATP synthase 6)
- IER2 (immediate early response 2)
- PTMA (prothymosin alpha)
- SCG5 (secretogranin V)
- KRT8 (keratin 8)
- TUBA1A (tubulin alpha 1a)
- HSPA8 (heat shock protein family A (Hsp70) member 8)
- RPS23 (ribosomal protein S23)
- TPH1 (tryptophan hydroxylase 1)
- PYY (peptide YY)
- HSPA5 (heat shock protein family A (Hsp70) member 5)
- RPL37 (ribosomal protein L37)
- RPL30 (ribosomal protein L30)
- RPL12 (ribosomal protein L12)
- MT-ND2 (mitochondrially encoded NADH dehydrogenase 2)
- CLDN4 (claudin 4)
- COX4I1 (cytochrome c oxidase subunit 4I1)
- FAU (FAU ubiquitin like and ribosomal protein S30 fusion)
- EIF1 (eukaryotic translation initiation factor 1)
- RPS27A (ribosomal protein S27a)
- RPS18 (ribosomal protein S18)
- RPS6 (ribosomal protein S6)
- MT-CO1 (mitochondrially encoded cytochrome c oxidase I)
- RPS28 (ribosomal protein S28)
- SST (somatostatin)
- RPL29 (ribosomal protein L29)
- COX6C (cytochrome c oxidase subunit 6C)
- B2M (beta-2-microglobulin)
- HSP90AA1 (heat shock protein 90 alpha family class A member 1)
- PHGR1 (proline, histidine and glycine rich 1)
- TPT1 (tumor protein, translationally-controlled 1)
- RPL34 (ribosomal protein L34)
- MYL6 (myosin light chain 6)
- RPL35A (ribosomal protein L35a)
- VMP1 (vacuole membrane protein 1)
- UBB (ubiquitin B)
- JUN (Jun proto-oncogene, AP-1 transcription factor subunit)
- RPS29 (ribosomal protein S29)
- RPL28 (ribosomal protein L28)
- HSP90AB1 (heat shock protein 90 alpha family class B member 1)
- RPS27 (ribosomal protein S27)
- RPLP2 (ribosomal protein lateral stalk subunit P2)
- RPL11 (ribosomal protein L11)
- RPS19 (ribosomal protein S19)
- RPS14 (ribosomal protein S14)
- CALM1 (calmodulin 1)
- ATF3 (activating transcription factor 3)
- RPS4X (ribosomal protein S4 X-linked)
- FOSB (FosB proto-oncogene, AP-1 transcription factor subunit)
- RPL37A (ribosomal protein L37a)
- RPS15 (ribosomal protein S15)
- PCSK1N (proprotein convertase subtilisin/kexin type 1 inhibitor)
- MT-CYB (mitochondrially encoded cytochrome b)
- CRYBA2 (crystallin beta A2)
- RPS24 (ribosomal protein S24)
- RPL18A (ribosomal protein L18a)
- MT-ND1 (mitochondrially encoded NADH dehydrogenase 1)
- ELF3 (E74 like ETS transcription factor 3)
- FOS (Fos proto-oncogene, AP-1 transcription factor subunit)
- RPS11 (ribosomal protein S11)
- SCGN (secretagogin, EF-hand calcium binding protein)
- RPL13A (ribosomal protein L13a)
- RPS2 (ribosomal protein S2)
- HSPA1A (heat shock protein family A (Hsp70) member 1A)
- RPL7A (ribosomal protein L7a)
- RPLP1 (ribosomal protein lateral stalk subunit P1)
- RPS3 (ribosomal protein S3)
- RPS9 (ribosomal protein S9)
- RPS8 (ribosomal protein S8)
- RPL21 (ribosomal protein L21)
- MT-CO2 (mitochondrially encoded cytochrome c oxidase II)
- TMSB10 (thymosin beta 10)
- RPL32 (ribosomal protein L32)
- ATP5F1E (ATP synthase F1 subunit epsilon)
- MT-CO3 (mitochondrially encoded cytochrome c oxidase III)
- EEF1A1 (eukaryotic translation elongation factor 1 alpha 1)
- GCG (glucagon)
- MT-ND3 (mitochondrially encoded NADH dehydrogenase 3)
- MT-ND4 (mitochondrially encoded NADH dehydrogenase 4)
- RPL39 (ribosomal protein L39)
- FTL (ferritin light chain)
